microRNA set: CACUGAU
Species: Gallus gallus
Database: miEAA, miRBase Seed family mature

microRNAs (1):
gga-miR-181b-2-3p
